Transcription factor: Asxl1 (ASXL transcriptional regulator 1) (part 1 of 2)
Species: Mus musculus
Database: TFLink, small- and large-scale evidence

Targets (7239):
1110004F10Rik, 1700056E22Rik, 1700102P08Rik, 1810024B03Rik, 1810049J17Rik, 1810062G17Rik, 2010109A12Rik, 2010315B03Rik, 2210016L21Rik, 2310009B15Rik, 2310022A10Rik, 2310057M21Rik, 2310061I04Rik, 2410002F23Rik, 2810021J22Rik, 2810408A11Rik, 3110070M22Rik, 4833439L19Rik, 4930404H24Rik, 4930503L19Rik, 4930519P11Rik, 4930524J08Rik, 4930535I16Rik, 4930556J24Rik, 4930558K02Rik,
4931422A03Rik, 4933406P04Rik, 4933408J17Rik, 4933424G06Rik, 4933427D14Rik, 4933430I17Rik, 5730522E02Rik, 6430548M08Rik, 6430550D23Rik, 6820408C15Rik, 8030474K03Rik, 9130213A22Rik, 9330161L09Rik, 9530068E07Rik, A130057D12Rik, A330017A19Rik, A730061H03Rik, A730071L15Rik, A930002H24Rik, AA474408, Aaas, Aak1, Aamdc, Aamp, Aars1,
Aarsd1, Aasdh, Aasdhppt, Aatf, Aatk, Abca2, Abca7, Abcb10, Abcb8, Abcb9, Abcc1, Abcc10, Abcc4, Abcc5, Abcd2, Abcd3, Abcf1, Abcf3, Abhd10, Abhd11, Abhd12, Abhd15, Abhd16a, Abhd17a, Abhd17c,
Abhd18, Abhd5, Abhd6, Abi1, Abi2, Abitram, Abl1, Abl2, Ablim2, Abr, Abraxas2, Abtb2, Acaa1a, Acaa2, Acaca, Acacb, Acad10, Acad11, Acad12, Acadl, Acadm, Acads, Acadsb, Acap3, Acat1,
Acat2, Acbd4, Acbd5, Ache, Acin1, Acly, Aco2, Acot13, Acot2, Acot7, Acot8, Acox1, Acox3, Acp1, Acp2, Acp3, Acp6, Acrbp, Acsl1, Acsl3, Acsl4, Acss2, Actb, Actg1, Actl6a,
Actn1, Actn3, Actn4, Actr10, Actr1b, Actr2, Actr3, Actr6, Actrt3, Acvr1, Acvr1b, Acvr2a, Acvr2b, Acy1, Acyp1, Adam17, Adam19, Adam9, Adamts5, Adamtsl4, Adamtsl5, Adap1, Adar, Adarb1, Adck1,
Adck2, Adcy9, Add1, Add3, Adgrb2, Adgre5, Adgrg1, Adgrg3, Adgrg6, Adgrl1, Adgrl2, Adh5, Adipor1, Adk, Adnp, Adnp2, Ado, Adora2b, Adprh, Adprm, Adprs, Adsl, Aebp1, Aebp2, Aen,
Afap1, Afdn, Aff1, Aff4, Afg2a, Aftph, Agap1, Agap3, Agbl3, Agfg1, Agfg2, Aggf1, Agk, Agl, Ago1, Ago2, Ago3, Agpat1, Agpat2, Agpat3, Agpat4, Agpat5, Agps, Agrn, Agrp,
Agtpbp1, Ahctf1, Ahcy, Ahcyl1, Ahcyl2, Ahdc1, Ahnak, Ahsa1, Ahsa2, Aida, Aifm1, Aig1, Aimp1, Aimp2, Aip, Aire, Airim, Ak1, Ak2, Ak4, Ak6, Ak9, Akap10, Akap11, Akap13,
Akap7, Akap9, Akirin1, Akirin2, Akr1a1, Akr1b10, Akt1, Akt1s1, Akt2, Akt3, Alas1, Aldh18a1, Aldh1b1, Aldh1l2, Aldh2, Aldh3a2, Aldh4a1, Aldh7a1, Aldh9a1, Aldoa, Alg1, Alg11, Alg12, Alg13, Alg14,
Alg2, Alg5, Alg9, Alkbh1, Alkbh3, Alkbh4, Alkbh5, Alkbh7, Alkbh8, Aloxe3, Alpk1, Alyref, Alyref2, Amacr, Ambra1, Amd1, Amdhd1, Amdhd2, Amfr, Amigo1, Amigo2, Ammecr1l, Amn1, Amotl2, Ampd2,
Amz1, Amz2, Anapc1, Anapc10, Anapc11, Anapc13, Anapc16, Anapc2, Anapc4, Anapc5, Anapc7, Angel2, Ankfy1, Ankhd1, Ankib1, Ankle1, Ankle2, Ankmy2, Ankra2, Ankrd12, Ankrd13a, Ankrd13c, Ankrd16, Ankrd17, Ankrd24,
Ankrd28, Ankrd37, Ankrd40, Ankrd52, Ankrd9, Anks3, Ankzf1, Anln, Ano6, Anp32a, Anp32b, Anp32e, Antxr2, Anxa2, Anxa2r2, Anxa3, Anxa6, Ap1b1, Ap1g1, Ap1g2, Ap1m1, Ap1s1, Ap1s2, Ap2a1, Ap2a2,
Ap2b1, Ap3d1, Ap3m1, Ap3s1, Ap3s2, Ap4b1, Ap4m1, Ap5b1, Ap5m1, Ap5s1, Apaf1, Apba1, Apbb2, Apbb3, Apc, Apeh, Apex1, Apex2, Aph1a, Aph1b, Api5, Apip, Aplp2, Apobec1, Apobec3,
Apobr, Apol7a, Apol9b, Apoo, App, Appl1, Appl2, Aptx, Aqp5, Aqr, Araf, Arap1, Arap2, Arb2a, Arcn1, Arel1, Arf1, Arf2, Arf3, Arf4, Arf6, Arfgap1, Arfgap2, Arfgap3, Arfgef1,
Arfip1, Arfip2, Arfrp1, Arglu1, Arhgap1, Arhgap10, Arhgap11a, Arhgap12, Arhgap17, Arhgap21, Arhgap22, Arhgap23, Arhgap24, Arhgap25, Arhgap26, Arhgap27, Arhgap28, Arhgap29, Arhgap31, Arhgap35, Arhgap4, Arhgap42, Arhgap44, Arhgap45, Arhgap9,
Arhgdia, Arhgef1, Arhgef11, Arhgef2, Arhgef39, Arhgef5, Arhgef7, Arid1a, Arid1b, Arid2, Arid3b, Arid4a, Arid4b, Arid5a, Arih1, Arih2, Ark2n, Arl15, Arl16, Arl2, Arl2bp, Arl3, Arl4a, Arl4c, Arl5a,
Arl5b, Arl6, Arl6ip4, Arl6ip6, Arl8a, Armc10, Armc5, Armc6, Armc7, Armc8, Armc9, Armcx5, Armh1, Armh3, Arnt, Arpc1a, Arpc1b, Arpc3, Arpc4, Arpc5, Arpc5l, Arpp19, Arrdc1, Arrdc3, Arrdc4,
Arsb, Arsg, Arv1, Arvcf, Asah1, Asap1, Asb13, Asb15, Asb3, Asb6, Asb7, Asb8, Ascc1, Ascc3, Asf1a, Asf1b, Ash1l, Ash2l, Asl, Asns, Asnsd1, Asph, Asphd1, Asphd2, Aspscr1,
Asrgl1, Aste1, Asxl1, Atad1, Atad2b, Atad3a, Atat1, Ate1, Atf1, Atf2, Atf3, Atf4, Atf5, Atf6b, Atf7, Atg10, Atg101, Atg12, Atg13, Atg16l1, Atg16l2, Atg2a, Atg2b, Atg3, Atg4a,
Atg4b, Atg4c, Atg9a, Atic, Atl2, Atm, Atn1, Atoh8, Atosa, Atosb, Atox1, Atp10a, Atp11b, Atp11c, Atp13a1, Atp1a1, Atp1b3, Atp2a2, Atp2a3, Atp2b1, Atp2c1, Atp5f1a, Atp5f1b, Atp5f1c, Atp5f1d,
Atp5if1, Atp5mc1, Atp5mc3, Atp5mg, Atp5mj, Atp5mk, Atp5pb, Atp5pd, Atp5pf, Atp5po, Atp6ap1, Atp6ap2, Atp6v0a1, Atp6v0b, Atp6v0c, Atp6v0d1, Atp6v1a, Atp6v1c1, Atp6v1d, Atp6v1e1, Atp6v1f, Atp6v1g2, Atp6v1h, Atp7a, Atp7b,
Atp8b1, Atp8b2, Atpaf1, Atpaf2, Atpsckmt, Atr, Atraid, Atrip, Atrn, Atrnl1, Atrx, Atxn1, Atxn10, Atxn2, Atxn2l, Atxn3, Atxn7, Atxn7l1, Atxn7l2, Atxn7l3, AU040320, Auh, Aup1, Aurkaip1, Auts2,
AW554918, Axin1, Axin2, Axl, AY074887, Azi2, Azin1, Azin2, B3galt4, B3galt6, B3gnt2, B4galt3, B4galt4, B4galt5, B4galt6, B930094E09Rik, B9d1, B9d2, Babam1, Babam2, Bacc1, Bace1, Bach1, Bach2, Bad,
Bag1, Bag2, Bag5, Bag6, Bahcc1, Bahd1, Baiap2, Bambi, Banf1, Banp, Bap1, Barhl1, Basp1, Batf2, Batf3, Baz1a, Baz1b, Baz2a, Baz2b, Bbc3, Bbip1, Bbof1, Bbs12, Bbs5, Bbx,
BC024978, BC029722, BC034090, BC049762, BC106179, Bcap29, Bcar3, Bcas2, Bcas3, Bcat1, Bccip, Bckdha, Bckdk, Bcl11a, Bcl2, Bcl2l1, Bcl2l11, Bcl2l12, Bcl3, Bcl6, Bcl7a, Bcl7b, Bcl7c, Bcl9, Bcl9l,
Bclaf1, Bcor, Bcr, Bcs1l, Bdkrb2, Bdp1, Becn1, Bend3, Bend5, Bet1l, Bfar, Bhlhe40, Bhlhe41, Bicd2, Bicra, Bid, Bin3, Birc2, Birc3, Birc5, Blcap, Blk, Blm, Blmh, Bloc1s1,
Bloc1s3, Bloc1s5, Bloc1s6, Bltp1, Bltp3a, Blvra, Blzf1, Bmal1, Bmf, Bmi1, Bmp2k, Bmp4, Bmp8a, Bmper, Bmpr1a, Bmpr2, Bnc2, Bnip1, Bnip2, Bnip3l, Bod1l, Bok, Bola1, Bola2, Bop1,
Bora, Borcs7, Bpgm, Bpnt1, Bptf, Braf, Brap, Brat1, Brca1, Brca2, Brcc3, Brd10, Brd2, Brd3, Brd4, Brd7, Brd8, Brd9, Brf1, Brip1, Brix1, Brme1, Brms1l, Brox, Brpf1,
Brpf3, Brwd1, Bscl2, Bsdc1, Bsg, Btaf1, Btbd1, Btbd10, Btbd19, Btbd2, Btbd6, Btbd7, Btbd8, Btbd9, Btf3, Btf3l4, Btg2, Btg3, Btk, Btrc, Bub1, Bub1b, Bub3, Bud13, Bud23,
Bud31, Bysl, Bzw1, Bzw2, C130032M10Rik, C130050O18Rik, C1d, C1qbp, C2, C2cd3, C2cd5, C3, C8g, Ca7, Caap1, Cab39, Cab39l, Cables2, Cabyr, Cacfd1, Cachd1, Cacna1a, Cacna1d, Cacng2, Cactin,
Cacybp, Cad, Cadm4, Cadps2, Cage1, Calm1, Calm2, Calm3, Calr, Calr3, Calu, Camk2d, Camk2g, Camk2n1, Camk2n2, Camkk1, Camkk2, Camkmt, Caml, Camsap2, Camta1, Camta2, Cand1, Canx, Cap1,
Capn1, Capn15, Capn2, Capns1, Caprin1, Capza1, Capza2, Capzb, Card10, Card19, Card9, Carhsp1, Carm1, Carmil1, Carmil3, Cars1, Casc3, Casd1, Cask, Casp2, Casp3, Casp8ap2, Casp9, Cast, Castor1,
Casz1, Catsper2, Cav2, Cbarp, Cbfa2t2, Cbfb, Cbll1, Cbln3, Cbr3, Cbr4, Cbx1, Cbx4, Cbx5, Cbx8, Cby1, Cc2d1a, Cc2d1b, Ccdc107, Ccdc116, Ccdc117, Ccdc12, Ccdc122, Ccdc124, Ccdc126, Ccdc127,
Ccdc134, Ccdc137, Ccdc141, Ccdc146, Ccdc148, Ccdc157, Ccdc159, Ccdc171, Ccdc18, Ccdc186, Ccdc191, Ccdc28a, Ccdc28b, Ccdc32, Ccdc34, Ccdc38, Ccdc40, Ccdc43, Ccdc47, Ccdc50, Ccdc57, Ccdc59, Ccdc6, Ccdc62, Ccdc63,
Ccdc66, Ccdc71, Ccdc71l, Ccdc73, Ccdc74a, Ccdc77, Ccdc82, Ccdc85b, Ccdc86, Ccdc88a, Ccdc88b, Ccdc88c, Ccdc9, Ccdc91, Ccdc92, Ccdc97, Ccin, Ccl25, Ccl27a, Ccm2, Ccn2, Ccn4, Ccna2, Ccnb1, Ccnc,
Ccnd2, Ccnd3, Ccndbp1, Ccne1, Ccne2, Ccng1, Ccng2, Ccni, Ccnj, Ccnjl, Ccnk, Ccnl1, Ccnl2, Ccnt1, Ccnt2, Ccnyl1, Ccrl2, Ccsap, Cct3, Cct4, Cct5, Cct6b, Cct7, Cct8, Ccz1,
Cd164, Cd1d1, Cd24a, Cd274, Cd2bp2, Cd320, Cd47, Cd55, Cd81, Cd82, Cd9, Cd93, Cdadc1, Cdan1, Cdc123, Cdc14a, Cdc14b, Cdc16, Cdc20, Cdc25a, Cdc26, Cdc27, Cdc34, Cdc37, Cdc37l1,
Cdc40, Cdc42bpa, Cdc42bpb, Cdc42ep3, Cdc42ep4, Cdc42se1, Cdc45, Cdc50a, Cdc6, Cdc7, Cdc73, Cdca2, Cdca3, Cdca4, Cdca5, Cdca7, Cdca7l, Cdca8, Cdh1, Cdh4, Cdin1, Cdip1, Cdipt, Cdiptos, Cdk1,
Cdk10, Cdk12, Cdk13, Cdk14, Cdk16, Cdk17, Cdk19, Cdk2ap1, Cdk2ap2, Cdk4, Cdk5, Cdk5r1, Cdk5rap1, Cdk5rap2, Cdk5rap3, Cdk6, Cdk7, Cdk8, Cdk9, Cdkal1, Cdkl3, Cdkl4, Cdkn1a, Cdkn1b, Cdkn2a,
Cdkn2aip, Cdkn2c, Cdkn2d, Cdnf, Cdpf1, Cdr2, Cdv3, Cdyl, Cebpa, Cebpd, Cebpg, Cebpz, Cebpzos, Cecr2, Celf1, Celf6, Celsr1, Celsr3, Cenatac, Cenpa, Cenpe, Cenpf, Cenph, Cenpi, Cenpk,
Cenpl, Cenpn, Cenpo, Cenpp, Cenpv, Cep104, Cep120, Cep128, Cep131, Cep170, Cep192, Cep250, Cep295, Cep350, Cep41, Cep44, Cep55, Cep57, Cep57l1, Cep63, Cep68, Cep70, Cep76, Cep83, Cep85,
Cep85l, Cep89, Cep95, Cept1, Cerk, Cers2, Cers5, Cers6, Cetn2, Cetn3, Cetn4, Cfap119, Cfap184, Cfap210, Cfap298, Cfap36, Cfap52, Cfap57, Cfap61, Cfap97, Cfl2, Cflar, Cgas, Cggbp1, Cgrrf1,
Chac2, Chadl, Chaf1b, Champ1, Chchd1, Chchd3, Chchd4, Chchd5, Chchd7, Chd1, Chd2, Chd4, Chd6, Chd7, Chd8, Chd9, Chdh, Chek1, Chek2, Cherp, Chfr, Chi3l1, Chka, Chkb, Chmp1a,
Chmp2a, Chmp3, Chmp5, Chmp6, Chmp7, Chp1, Chpf, Chpf2, Chrac1, Chst15, Chst3, Chsy1, Chtf18, Chtf8, Chtop, Chuk, Ciao1, Ciao2a, Ciao2b, Ciao3, Ciapin1, Ciart, Cib1, Cibar1, Cic,
Cilk1, Cinp, Cip2a, Cipc, Cirbp, Cirsr, Cisd2, Cit, Cited2, Ciz1, Ckap2l, Ckap4, Ckap5, Cklf, Ckmt1, Cks1b, Clasp1, Clcf1, Clcn3, Clcn4, Clcn5, Clcn6, Clcn7, Cldn12, Cldn15,
Cldnd1, Clec2i, Clhc1, Clic1, Clic4, Clint1, Clip1, Clip2, Clk1, Clk4, Cln3, Cln5, Cln8, Clns1a, Clock, Clp1, Clpb, Clptm1, Clptm1l, Clpx, Clspn, Cltb, Cltc, Cluh, Cmas,
Cmc2, Cmip, Cmpk1, Cmss1, Cmtm3, Cmtm6, Cmtr1, Cmtr2, Cnbd2, Cnbp, Cnih1, Cnih4, Cnksr1, Cnn3, Cnnm2, Cnnm3, Cnnm4, Cnot1, Cnot10, Cnot12, Cnot2, Cnot3, Cnot4, Cnot6l, Cnot7,
Cnot8, Cnot9, Cnp, Cnppd1, Cnpy3, Cnpy4, Cnst, Cntd1, Cntln, Cntnap1, Cntrl, Cntrob, Coa5, Coa6, Coa7, Coa8, Coasy, Cobl, Cobll1, Cog4, Cog5, Cog6, Cog7, Cog8, Coil,
Col15a1, Col1a1, Col23a1, Col4a1, Col4a2, Commd1, Commd10, Commd1b, Commd2, Commd3, Commd5, Commd6, Commd7, Commd9, Comt, Cop1, Copa, Copb1, Copb2, Cope, Copg1, Copg2, Cops4, Cops5, Cops6,
Cops7a, Cops7b, Cops8, Cops9, Coq10b, Coq4, Coq5, Coq6, Coq8a, Coq9, Coro1a, Coro1b, Coro1c, Coro2a, Cox10, Cox11, Cox15, Cox16, Cox17, Cox18, Cox19, Cox20, Cox4i1, Cox5b, Cox5b-ps,
Cox6a1, Cox6b2, Cox6c, Cox7a2l, Cox7b, Cox7c, Coxfa4, Cpd, Cpeb2, Cpeb3, Cplane1, Cpne1, Cpne2, Cpne9, Cpped1, Cpsf2, Cpsf4, Cpsf6, Cpt1b, Cpt2, Cptp, Cr1l, Cracr2a, Cramp1, Crat,
Crb3, Crbn, Crcp, Creb1, Creb3, Crebl2, Crebrf, Crebzf, Creld1, Creld2, Crem, Crim1, Crip2, Cripto, Crk, Crkl, Crlf2, Crlf3, Crls1, Crnkl1, Crocc, Crot, Crtc1, Crtc2, Cry1,
Cry2, Crybg2, Cryz, Cryzl1, Csde1, Cse1l, Csf1, Csf1r, Csk, Csnk1a1, Csnk1d, Csnk1e, Csnk1g1, Csnk1g2, Csnk1g3, Csnk2b, Cspp1, Csrnp2, Csrp1, Csrp2, Cstf1, Cstf2, Ctbp1, Ctbp2, Ctbs,
Ctc1, Ctcf, Ctdnep1, Ctdp1, Ctdsp1, Ctdspl, Ctdspl2, Ctf1, Cth, Ctnna1, Ctnna3, Ctnnb1, Ctnnbl1, Ctnnd1, Ctns, Ctps2, Ctr9, Ctsa, Ctsd, Ctsh, Ctsl, Ctso, Cttn, Cttnbp2nl, Ctu2,
Ctxn1, Cubn, Cuedc1, Cuedc2, Cul1, Cul2, Cul3, Cul4a, Cul4b, Cul5, Cul7, Cuta, Cutc, Cux1, Cwc22, Cwc25, Cwc27, Cwf19l1, Cwf19l2, Cxcl16, Cxcl2, Cxxc5, Cyb561d1, Cyb5a, Cyb5d1,
Cyb5d2, Cyb5r1, Cyb5rl, Cyba, Cybc1, Cycs, Cyfip2, Cyld, Cyp2r1, Cyp39a1, Cyp46a1, Cyp4f13, Cyp51, Cyren, Cyrib, Cyth2, Cyth3, Czib, D16Ertd472e, D17H6S53E, D330020A13Rik, D3Ertd751e, D5Ertd579e, D930048N14Rik, Daam1,
Dab2ip, Dach1, Dact3, Dag1, Daglb, Dalrd3, Dap, Dap3, Dapk3, Dars2, Daxx, Dazap1, Dazap2, Dbf4, Dbi, Dbil5, Dbn1, Dbnl, Dbp, Dbr1, Dbt, Dcaf10, Dcaf11, Dcaf13, Dcaf5,
Dcaf6, Dcaf8, Dcakd, Dclk1, Dclre1a, Dclre1b, Dclre1c, Dcp1a, Dcp1b, Dcp2, Dcph1, Dcps, Dctn1, Dctn3, Dctn4, Dctn5, Dcun1d1, Dcun1d3, Dcun1d4, Dcun1d5, Dda1, Ddah2, Ddb1, Ddb2, Ddhd1,
Ddias, Ddit3, Ddit4, Ddn, Ddrgk1, Ddt, Ddx17, Ddx18, Ddx19b, Ddx21, Ddx24, Ddx25, Ddx31, Ddx39a, Ddx39b, Ddx3x, Ddx3y, Ddx42, Ddx46, Ddx47, Ddx49, Ddx50, Ddx51, Ddx52, Ddx54,
Ddx55, Ddx56, Ddx59, Ddx6, Deaf1, Decr1, Dedd, Def6, Def8, Degs1, Dek, Dennd10, Dennd1b, Dennd3, Dennd4a, Dennd4b, Dennd5a, Depdc1b, Depdc5, Derl2, Derpc, Desi1, Dexi, Dffb, Dgcr2,
Dgcr8, Dgkg, Dgkh, Dgkz, Dguok, Dhcr7, Dhdds, Dhodh, Dhps, Dhrs1, Dhrs13, Dhrs7, Dhrs7b, Dhx15, Dhx16, Dhx29, Dhx30, Dhx32, Dhx35, Dhx36, Dhx38, Dhx9, Diablo, Diaph1, Diaph3,
Dicer1, Dido1, Dimt1, Dip2b, Dip2c, Dipk1a, Dis3l, Dis3l2, Disp2, Dkc1, Dlc1, Dld, Dleu7, Dlg1, Dlg5, Dlgap4, Dlgap5, Dlk2, Dll1, Dlx1, Dmac2, Dmac2l, Dmap1, Dmpk, Dmrta2,
Dmtf1, Dmxl2, Dnaaf1, Dnaaf10, Dnaaf19, Dnah1, Dnah6, Dnai1, Dnai4, Dnai7, Dnaja1, Dnaja2, Dnaja4, Dnajb11, Dnajb12, Dnajb14, Dnajb2, Dnajb4, Dnajb5, Dnajb9, Dnajc1, Dnajc10, Dnajc11, Dnajc12, Dnajc13,
Dnajc14, Dnajc15, Dnajc19, Dnajc2, Dnajc21, Dnajc24, Dnajc27, Dnajc3, Dnajc30, Dnajc5, Dnajc7, Dnajc8, Dnal1, Dnali1, Dnase1l1, Dnase2a, Dnhd1, Dnm1, Dnm2, Dnmt1, Dnmt3a, Dnmt3l, Dnpep, Dnttip1, Dnttip2,
Dock11, Dock3, Dock4, Dock5, Dock9, Dohh, Dok2, Dolk, Dop1b, Dot1l, Dpagt1, Dpcd, Dpf1, Dpf2, Dph2, Dph3, Dph6, Dpm1, Dpm2, Dpp8, Dpp9, Dppa5a, Dpy19l1, Dpy19l4, Dpy30,
Dr1, Dram1, Dram2, Drap1, Drc10, Drc3, Drc8, Drg1, Drosha, Dsel, Dsn1, Dst, Dstyk, Dtl, Dtnb, Dtx3, Dtx3l, Dus1l, Dus2, Dus4l, Dusp1, Dusp10, Dusp12, Dusp16, Dusp2,
Dusp22, Dusp4, Dusp5, Dusp6, Dusp7, Dusp8, Dut, Dvl2, Dxo, Dym, Dync1h1, Dync1i2, Dync1li2, Dync2h1, Dync2li1, Dynll1, Dynlrb1, Dynlt1, Dynlt2b, Dynlt4, Dyrk1a, Dyrk1b, Dyrk3, Dysf, Dzank1,
Dzip3, E030030I06Rik, E130114P18Rik, E130116L18Rik, E2f2, E2f3, E2f5, E2f7, E2f8, Eaf1, Eaf2, Eapp, Ears2, Ebag9, Ebf4, Ebna1bp2, Ebp, Ecd, Ech1, Echdc1, Echdc2, Eci2, Ecpas, Ecsit, Edc3,
Edc4, Edem2, Edem3, Edf1, Edil3, Edrf1, Eed, Eef1a1, Eef1akmt1, Eef1akmt2, Eef1akmt3, Eef1b2, Eef1d, Eef1g, Eef2, Eef2k, Eeig2, Eepd1, Efcab14, Efcab7, Efcab9, Efhd2, Efl1, Efna5, Efnb2,
Efr3a, Eftud2, Egf, Egfl7, Egln1, Egln2, Egr1, Egr2, Ehbp1, Ehd1, Ehd4, Ehhadh, Ehmt1, Ehmt2, Ei24, Eid2, Eif1, Eif1a, Eif1ad, Eif2a, Eif2ak1, Eif2ak4, Eif2b1, Eif2b2, Eif2b4,
Eif2d, Eif2s1, Eif2s3x, Eif2s3y, Eif3a, Eif3b, Eif3d, Eif3f, Eif3i, Eif3j1, Eif4a1, Eif4a2, Eif4a3, Eif4e, Eif4e2, Eif4e3, Eif4enif1, Eif4g1, Eif4g2, Eif4g3, Eif4h, Eif5, Eif5a, Eif5b, Eif6,
Eipr1, Elac1, Elapor1, Elavl1, Elf1, Elf2, Elf3, Elk4, Ell, Ell2, Elmod2, Eloa, Elob, Eloc, Elof1, Elovl1, Elovl2, Elp2, Elp4, Elp5, Elp6, Emc1, Emc10, Emc3, Emc4,
Emc8, Emd, Eme1, Eme2, Emg1, Emilin2, Eml6, Emsy, Emx2, Enah, Enc1, Endov, Eng, Engase, Enkd1, Enkur, Eno1, Enoph1, Enox2, Enpp4, Enpp5, Ensa, Entpd1, Entpd7, Entr1,
Eny2, Eogt, Ep300, Ep400, Epb41, Epb41l1, Epb41l5, Epc1, Epc2, Epg5, Epha2, Epha7, Ephb3, Ephb4, Ephb6, Epm2aip1, Epn1, Epo, Eprs1, Eps15l1, Eps8, Erap1, Erbb3, Erbin, Erc1,
Ercc1, Ercc2, Ercc4, Ercc5, Ercc6l, Ercc8, Erg28, Ergic1, Ergic2, Ergic3, Erh, Eri2, Eri3, Erlec1, Erlin2, Ermp1, Ero1a, Ero1b, Erp29, Erp44, Errfi1, Esco1, Esco2, Esf1, Espl1,
Esrra, Ess2, Esyt2, Etaa1, Etf1, Etfa, Etfb, Etfbkmt, Etnk1, Ets1, Ets2, Etv1, Etv4, Etv5, Etv6, Eva1c, Evi5, Evi5l, Ewsr1, Exd1, Exo1, Exoc1, Exoc2, Exoc3, Exoc4,
Exoc5, Exoc6b, Exoc8, Exog, Exosc10, Exosc3, Exosc4, Exosc5, Exosc7, Exosc8, Exosc9, Ext1, Extl2, Extl3, Eya1, Eya3, Ezh2, Ezr, F2r, F3, F8, F8a, Faah, Faap100, Faap20,
Faap24, Fabp4, Faf1, Faf2, Fah, Fahd2a, Fam110c, Fam114a2, Fam117b, Fam120a, Fam120c, Fam131a, Fam133b, Fam135a, Fam13b, Fam149b, Fam151b, Fam161b, Fam162a, Fam168a, Fam168b, Fam171a1, Fam174c, Fam185a, Fam187b,
Fam193a, Fam193b, Fam20c, Fam216a, Fam217b, Fam219a, Fam219b, Fam221a, Fam221b, Fam222a, Fam222b, Fam227a, Fam227b, Fam228b, Fam229b, Fam234a, Fam241b, Fam3a, Fam53a, Fam53b, Fam53c, Fam76b, Fam78a, Fam8a1, Fam90a1b,
Fancb, Fancc, Fancd2, Fance, Fancf, Fancg, Fank1, Far1, Farsa, Farsb, Fas, Fasn, Fastk, Fastkd1, Fastkd3, Fastkd5, Fau, Fbf1, Fbh1, Fbrsl1, Fbxl12, Fbxl13, Fbxl14, Fbxl15, Fbxl17,
Fbxl19, Fbxl20, Fbxl21, Fbxl3, Fbxl5, Fbxl9, Fbxo11, Fbxo15, Fbxo17, Fbxo2, Fbxo22, Fbxo24, Fbxo25, Fbxo27, Fbxo30, Fbxo31, Fbxo33, Fbxo34, Fbxo36, Fbxo44, Fbxo46, Fbxo5, Fbxo6, Fbxo7, Fbxo8,
Fbxo9, Fbxw2, Fbxw4, Fbxw5, Fbxw7, Fbxw8, Fbxw9, Fcf1, Fcgr3, Fcgr4, Fcho1, Fcho2, Fchsd1, Fchsd2, Fcsk, Fdft1, Fdps, Fdx1, Fdx2, Fdxacb1, Fdxr, Fem1b, Fem1c, Fen1, Fermt3,
Ferry3, Fez2, Ffar2, Fgf20, Fgfr1, Fgfr1op2, Fgfr2, Fggy, Fh1, Fhdc1, Fhip2a, Fhl4, Fhod1, Ficd, Fig4, Fip1l1, Fis1, Fitm2, Fiz1, Fkbp10, Fkbp15, Fkbp1a, Fkbp1b, Fkbp2, Fkbp3,
Fkbp4, Fkbp5, Fkbp8, Flcn, Fli1, Flna, Flot1, Flrt3, Flt3l, Fmnl1, Fn1, Fnbp1, Fnbp1l, Fnbp4, Fndc3a, Fndc3b, Fnip1, Fnta, Fos, Fosb, Fosl2, Foxj1, Foxj2, Foxj3, Foxk1,
Foxk2, Foxl2, Foxm1, Foxn2, Foxn3, Foxo1, Foxo3, Foxo4, Foxo6, Foxp1, Foxp4, Foxred1, Fpgs, Fra10ac1, Frat1, Frat2, Frg2f1, Frmd4a, Frmd6, Frrs1, Frs2, Frs3, Fry, Fryl, Fscn1,
Fscn3, Fst, Fstl1, Fth1, Ftsj3, Fubp1, Fubp3, Fuca1, Fundc1, Furin, Fus, Fut4, Fut8, Fuz, Fxn, Fxr1, Fxr2, Fxyd5, Fyb1, Fyco1, Fyn, Fyttd1, Fzd4, Fzd7, Fzr1,
G0s2, G2e3, G3bp1, G3bp2, Gaa, Gab2, Gabarap, Gabarapl2, Gabbr1, Gabpa, Gabpb1, Gabpb2, Gadd45a, Gadd45b, Gak, Gal, Gale, Galk2, Galns, Galnt1, Galnt10, Galnt11, Galnt2, Galnt3, Galnt4,
Galt, Gamt, Ganc, Gapdh, Gapvd1, Gar1, Garem1, Garin5a, Garre1, Gart, Gas2, Gas2l1, Gatad1, Gatad2a, Gatad2b, Gatc, Gatd1, Gba2, Gbe1, Gbf1, Gcc1, Gcc2, Gcfc2, Gcn1, Gcnt2,
Gdap2, Gde1, Gdf9, Gdi1, Gdi2, Gdpgp1, Gemin4, Gemin6, Gen1, Get4, Gfer, Gfm1, Gfod1, Gfod2, Gfpt1, Gfra1, Gga1, Gga2, Gga3, Ggact, Ggct, Ggcx, Ggh, Ggn, Ggnbp1,
Ggnbp2, Ggps1, Ggt7, Ggta1, Ghdc, Ghitm, Gid4, Gid8, Gigyf1, Gigyf2, Ginm1, Gins1, Gins2, Gipc1, Git1, Git2, Gjc2, Gk5, Gkap1, Gla, Glb1l, Glcci1, Gle1, Glg1, Glipr1,
Glis3, Glmn, Glmp, Glod4, Glra1, Glrx2, Glrx3, Gls, Glt8d1, Glt8d2, Gltp, Glud1, Glul, Glyr1, Gm10306, Gm10382, Gm10643, Gm10644, Gm10762, Gm10778, Gm10941, Gm10961, Gm11175, Gm14548, Gm17087,
Gm17190, Gm20390, Gm20403, Gm20422, Gm20431, Gm20517, Gm20518, Gm20537, Gm20538, Gm20695, Gm20696, Gm20708, Gm20715, Gm21958, Gm21974, Gm21981, Gm21985, Gm21992, Gm26620, Gm27021, Gm27029, Gm28036, Gm28043, Gm28047, Gm28051,
Gm28374, Gm28778, Gm29394, Gm29427, Gm29609, Gm2a, Gm3625, Gm37988, Gm42957, Gm43518, Gm43720, Gm43738, Gm4707, Gm4779, Gm49486, Gm5113, Gm5444, Gm5447, Gm5468, Gm5475, Gm5617, Gm6658, Gm7008, Gm9776, Gm9817,
Gm9903, Gm9945, Gm9949, Gm9958, Gmcl1, Gmds, Gmeb1, Gmeb2, Gmfg, Gmnn, Gmppa, Gmpr2, Gna11, Gna12, Gna13, Gnai2, Gnaq, Gnas, Gnb1, Gnb1l, Gnb2, Gng5, Gnl1, Gnl2, Gnl3l,
Gnpat, Gnpda1, Gnpnat1, Gnptab, Gnptg, Golga1, Golga2, Golga3, Golga5, Golga7, Golgb1, Golim4, Golph3, Golt1b, Gon4l, Gon7, Gorab, Gorasp2, Gosr2, Got1, Gpaa1, Gpalpp1, Gpam, Gpank1, Gpat3,
Gpat4, Gpatch11, Gpatch2, Gpbp1, Gpbp1l1, Gpc2, Gpd2, Gphn, Gpi1, Gpn1, Gpn3, Gpr107, Gpr108, Gpr137, Gpr155, Gpr160, Gpr176, Gpr180, Gpr19, Gpr62, Gpr84, Gpr85, Gprasp1, Gps1, Gps2,
Gpx1, Gpx4, Gramd1a, Gramd1b, Gramd2a, Gramd4, Grb2, Grcc10, Grhpr, Grid2ip, Grik4, Grin1, Grina, Gripap1, Grk2, Grk4, Grk5, Grn, Grsf1, Gscdt, Gsdmd, Gse1, Gsk3b, Gskip, Gspt1,
Gsr, Gss, Gstcd, Gstk1, Gsto1, Gsto2, Gstp1, Gstt2, Gstz1, Gtf2a1, Gtf2e1, Gtf2e2, Gtf2f1, Gtf2f2, Gtf2h1, Gtf2h2, Gtf2h3, Gtf2h4, Gtf2h5, Gtf2i, Gtf2ird1, Gtf2ird2, Gtf3c1, Gtf3c2, Gtf3c4,
Gtf3c5, Gtf3c6, Gtpbp10, Gtpbp2, Gtpbp3, Gtpbp4, Gtpbp6, Gucd1, Guf1, Guk1, Gusb, Gxylt1, Gyg1, Gypc, Gzf1, Gzmm, H1f0, H1f10, H1f2, H1f3, H1f4, H2-K1, H2-T23, H2ac11, H2ac13,
H2ac15, H2ac18, H2ac20, H2ac22, H2ac23, H2ac4, H2ac6, H2ac7, H2ac8, H2az1, H2az2, H2bc18, H2bc21, H2bc27, H2bc3, H2bc4, H2bc7, H2bc9, H3-3a, H3c1, H3c2, H4c1, Habp4, Hacd2, Hace1,
Hadha, Hadhb, Hagh, Haghl, Hal, Hap1, Harbi1, Hars1, Hars2, Hat1, Haus2, Haus3, Haus5, Haus8, Havcr2, Hax1, Hbp1, Hc, Hcfc1, Hcfc1r1, Hcfc2, Hcls1, Hcrtr1, Hcst, Hdac4,
Hdac5, Hdac6, Hdac7, Hdc, Hdgf, Hdhd2, Hdhd5, Hdlbp, Heatr1, Heatr5b, Heatr6, Heca, Hectd1, Hectd2, Hectd3, Hectd4, Heg1, Helb, Hells, Helq, Helz, Hemk1, Hemk2, Hepacam2, Herc1,
Herc2, Herc3, Herpud1, Herpud2, Hes1, Hexd, Hexim1, Hexim2, Hfe, Hgs, Hgsnat, Hhatl, Hibadh, Hic1, Hic2, Hif1an, Hikeshi, Hinfp, Hint1, Hint2, Hint3, Hip1, Hipk1, Hipk2, Hipk3,
Hira, Hirip3, Hist1h2ap, Hivep1, Hivep2, Hivep3, Hjurp, Hk1, Hk2, Hkdc1, Hltf, Hlx, Hmbox1, Hmces, Hmg20a, Hmg20b, Hmga1, Hmga2, Hmgb1, Hmgb2, Hmgb3, Hmgcr, Hmgcs1, Hmgn1, Hmgn2,
Hmgn3, Hmgxb3, Hmgxb4, Hmmr, Hmox1, Hnrnpa0, Hnrnpa1, Hnrnpa2b1, Hnrnpa3, Hnrnpab, Hnrnpd, Hnrnpdl, Hnrnpf, Hnrnph1, Hnrnph2, Hnrnph3, Hnrnpk, Hnrnpl, Hnrnpll, Hnrnpm, Hnrnpr, Hnrnpu, Hnrnpul1, Hnrnpul2, Homer1,
Hook1, Hook3, Hoxa1, Hoxa11, Hoxa4, Hoxa7, Hoxa9, Hoxb4, Hoxc9, Hoxd3, Hoxd4, Hoxd8, Hpca, Hpcal1, Hpn, Hps1, Hps5, Hras, Hrh1, Hs2st1, Hs3st3b1, Hsbp1, Hscb, Hsd17b8, Hsd3b7,
Hsdl1, Hsf1, Hsp90aa1, Hsp90ab1, Hsp90b1, Hspa14, Hspa1b, Hspa1l, Hspa2, Hspa4l, Hspa5, Hspa8, Hspa9, Hspb1, Hspb2, Hspb6, Hspbap1, Hspd1, Hspe1, Hspg2, Htatsf1, Htra1, Htra2, Hunk, Hus1,
Huwe1, Hvcn1, Hyal2, Hyal3, Hycc1, Hycc2, Hyls1, Hypk, Iars1, Iba57, Ibtk, Ica1, Icam1, Ice1, Ice2, Icmt, Icosl, Id2, Id3, Idh1, Idh2, Idh3b, Idh3g, Idi1, Idua,
Ier3, Ier3ip1, Ier5l, Iffo1, Iffo2, Ifi47, Ifih1, Ifit2, Ifitm6, Ifnar1, Ifnar2, Ifngr1, Ifngr2, Ifrd1, Ifrd2, Ift122, Ift140, Ift172, Ift20, Ift46, Ift52, Ift54, Ift56, Ift57, Ift80,
Igbp1, Igf1r, Igf2bp2, Igfbp2, Ighmbp2, Igsf3, Igsf8, Igsf9, Igtp, Ik, Ikbip, Ikbkb, Ikbkg, Ikzf2, Ikzf5, Il10ra, Il10rb, Il16, Il17d, Il17rb, Il1r1, Il1rl1, Il1rl2, Il3ra, Il4i1,
Il6st, Il7, Ilf2, Ilk, Ilkap, Ilrun, Immp1l, Immp2l, Immt, Impa1, Inca1, Ing1, Ing2, Ing3, Ing4, Ing5, Inhca, Ino80, Ino80c, Ino80d, Ino80e, Inpp1, Inpp4a, Inpp5b, Inpp5d,
Inpp5f, Inpp5j, Inpp5k, Inppl1, Insig1, Insig2, Insr, Ints1, Ints11, Ints12, Ints13, Ints14, Ints2, Ints3, Ints5, Ints6, Ints7, Ints9, Invs, Ip6k1, Ip6k2, Ipmk, Ipo11, Ipo13, Ipo4,
Ipo5, Ipo7, Ipo8, Ipo9, Ippk, Iqank1, Iqcc, Iqce, Iqcg, Iqch, Iqgap2, Iqgap3, Iqsec1, Irak1, Irak2, Irak3, Ireb2, Irf1, Irf2, Irf2bp1, Irf2bp2, Irf3, Irf5, Irgm1, Irgm2,
Irs1, Irs2, Irx5, Isca2, Iscu, Isg20l2, Ism2, Isoc2b, Ist1, Isy1, Itch, Itfg1, Itfg2, Itga2b, Itga3, Itga4, Itga6, Itgb1, Itgb1bp1, Itgb3bp, Itgb5, Itih5, Itm2b, Itm2c, Itpk1,
Itpka, Itpr3, Itprid2, Itprip, Itsn1, Itsn2, Ivns1abp, Jade1, Jade2, Jade3, Jag1, Jag2, Jak1, Jak2, Jakmip1, Jam2, Jarid2, Jazf1, Jdp2, Jkamp, Jmjd1c, Jmjd6, Josd1, Jpt1, Jrkl,
Jtb, Jun, Jup, Kank3, Kansl1, Kansl1l, Kansl2, Kansl3, Kat14, Kat2a, Kat2b, Kat5, Kat6a, Kat6b, Kat7, Katna1, Katnal1, Katnb1, Katnbl1, Katnip, Kazald1, Kazn, Kbtbd12, Kbtbd2, Kbtbd3,
Kbtbd4, Kbtbd6, Kbtbd7, Kcmf1, Kcnab2, Kcnab3, Kcnd2, Kcnh4, Kcnk12, Kcnk6, Kcp, Kctd1, Kctd10, Kctd12, Kctd13, Kctd15, Kctd18, Kctd2, Kctd20, Kctd3, Kctd5, Kctd7, Kctd9, Kdelr1, Kdg4,
Kdm1a, Kdm2b, Kdm3a, Kdm3b, Kdm4a, Kdm4b, Kdm4c, Kdm4d, Kdm5a, Kdm5b, Kdm5c, Kdm6a, Kdm6b, Kdm7a, Kdsr, Keap1, Khdc4, Khdrbs1, Khnyn, Khsrp, Kiaa0100, Kidins220, Kif11, Kif13a, Kif13b,
Kif14, Kif15, Kif18b, Kif1b, Kif1c, Kif20a, Kif20b, Kif21b, Kif24, Kif26b, Kif2a, Kif2c, Kif3b, Kif3c, Kif5b, Kif9, Kifc1, Kifc2, Kifc5b, Kin, Kirrel1, Kiss1r, Kiz, Klc1, Klc2,
Klc4, Klf10, Klf11, Klf13, Klf16, Klf3, Klf4, Klf5, Klf7, Klf9, Klhdc1, Klhdc10, Klhdc2, Klhdc3, Klhdc4, Klhdc8b, Klhl11, Klhl15, Klhl17, Klhl18, Klhl2, Klhl20, Klhl22, Klhl23, Klhl26,
Klhl28, Klhl35, Klhl7, Kmt2a, Kmt2b, Kmt2d, Kmt2e, Kmt5a, Kmt5b, Kmt5c, Knl1, Knstrn, Kntc1, Kpna1, Kpna2, Kpna3, Kpna4, Kpna6, Kpna7, Kpnb1, Kptn, Krabd3, Krcc1, Kremen1, Krit1,
Krr1, Krt80, Krtcap2, Kxd1, Kyat1, L1td1, L2hgdh, L3hypdh, L3mbtl2, L3mbtl3, Lacc1, Lactb2, Lair1, Lama1, Lama5, Lamb1, Lamb2, Lamc1, Lamp1, Lamp2, Lamtor1, Lamtor2, Lamtor3, Lamtor5, Lancl1,
Lancl2, Lap3, Laptm4a, Laptm5, Large1, Large2, Larp1, Larp1b, Larp4b, Larp7, Lasp1, Lat, Lats1, Lats2, Lbh, Lbhd1, Lbr, Lcat, Lclat1, Lcmt2, Lcor, Lcorl, Lcp1, Ldaf1, Ldah,
Ldb1, Lekr1, Lemd2, Lemd3, Leng1, Leng8, Leprot, Letm2, Letmd1, Lfng, Lgals1, Lgals3, Lgals8, Lgalsl, Lhfpl5, Lhx1, Lias, Lif, Lig1, Lig4, Limd2, Lime1, Limk1, Lin52, Lin54,
Lin7b, Lin7c, Lin9, Lins1, Lipt1, Lipt2, Litaf, Llgl2, Llph, Lman1, Lman2l, Lmbr1, Lmbr1l, Lmbrd1, Lmbrd2, Lmf1, Lmf2, Lmln, Lmna, Lmnb1, Lmo4, Lmo7, Lmtk2, Lmtk3, Lnpep,
Lnpk, Lnx2, Lonrf3, Loxl4, Lpcat2, Lpcat3, Lpcat4, Lpgat1, Lpin2, Lrba, Lrch1, Lrch3, Lrch4, Lrfn4, Lrif1, Lrig1, Lrig2, Lrmda, Lrp1, Lrp11, Lrp12, Lrp2, Lrp4, Lrp5, Lrp6,
Lrp8, Lrpap1, Lrpprc, Lrr1, Lrrc1, Lrrc14, Lrrc24, Lrrc27, Lrrc28, Lrrc40, Lrrc41, Lrrc42, Lrrc45, Lrrc46, Lrrc47, Lrrc51, Lrrc56, Lrrc57, Lrrc58, Lrrc63, Lrrc74b, Lrrc75a, Lrrc8a, Lrrc8b, Lrrc8d,
Lrrfip1, Lrrfip2, Lrrk1, Lrrk2, Lrsam1, Lrwd1, Lsamp, Lsg1, Lsm10, Lsm11, Lsm14a, Lsm14b, Lsm2, Lsm4, Lsm5, Lsm7, Lsm8, Lsr, Lss, Ltbp4, LTO1, Ltv1, Luc7l, Luc7l2, Luc7l3,
Luzp1, Lxn, Ly6g5b, Ly6g6d, Ly75, Ly96, Lyar, Lyl1, Lypla1, Lypla2, Lyrm1, Lyrm2, Lyrm4, Lyrm7, Lyrm9, Lysmd1, Lysmd3, Lysmd4, Lyzl4, Lzic, Lztfl1, Lzts2, M1ap, M6pr, Macf1,
Macir, Maco1, Macrod1, Macroh2a1, Mad1l1, Mad2l1, Madd, Maea, Maf, Maf1, Mafa, Maff, Mafg, Mageb3, Maged1, Magi1, Magi3, Magohb, Magt1, Maip1, Mak16, Malsu1, Malt1, Mamdc4, Maml1,
Man1a2, Man1b1, Man1c1, Man2a1, Man2a2, Man2b1, Man2b2, Man2c1, Manbal, Manf, Maoa, Map1b, Map1lc3a, Map1lc3b, Map1s, Map2k2, Map2k4, Map2k5, Map3k1, Map3k10, Map3k12, Map3k14, Map3k2, Map3k3, Map3k4,
Map3k5, Map3k7, Map3k8, Map3k9, Map4, Map4k2, Map4k4, Map6, Map7, Map7d1, Mapda, Mapk1, Mapk14, Mapk1ip1, Mapk1ip1l, Mapk3, Mapk6, Mapk7, Mapk8, Mapkap1, Mapkapk2, Mapkapk3, Mapkapk5, Mapkbp1, Mapre1,
Mapre2, Marchf1, Marchf3, Marchf5, Marchf6, Marchf7, Marchf8, Marcksl1, Marf1, Mark2, Mark3, Mars1, Mars2, Maskbp3, Mast2, Mast4, Mastl, Mat2a, Mat2b, Matr3, Mau2, Max, Mbd3, Mbd4, Mbd5,
Mbd6, Mblac2, Mbnl1, Mboat7, Mbtd1, Mbtps1, Mbtps2, Mcee, Mcemp1, Mcfd2, Mcl1, Mcm10, Mcm3, Mcm3ap, Mcm6, Mcm7, Mcm8, Mcmbp, Mcoln1, Mcph1, Mcrip1, Mcrs1, Mctp2, Mcts1, Mcu,
Mcub, Mcur1, Mdc1, Mdfic, Mdh1, Mdh2, Mdm2, Mdm4, Mdn1, Me1, Me2, Me3, Mecr, Med1, Med11, Med13, Med13l, Med14, Med15, Med16, Med17, Med18, Med20, Med21, Med22,
Med25, Med26, Med28, Med29, Med31, Med8, Med9, Mef2a, Mef2d, Megf8, Megf9, Meig1, Melk, Memo1, Men1, Mepce, Mesd, Mest, Met, Metap1, Metap1d, Metap2, Metrnl, Mettl1, Mettl15,
Mettl16, Mettl17, Mettl18, Mettl2, Mettl23, Mettl24, Mettl25, Mettl25b, Mettl27, Mettl28, Mettl3, Mettl4, Mettl5, Mettl6, Mettl8, Mettl9, Mex3a, Mex3b, Mex3c, Mex3d, Mfap1a, Mfap1b, Mfap3, Mff, Mfn1,
Mfn2, Mfsd11, Mfsd2a, Mfsd8, Mga, Mgam, Mgarp, Mgat1, Mgat2, Mgat4a, Mgat4b, Mgat5, Mgat5b, Mgll, Mgme1, Mgst1, Mgst3, Mia2, Mia3, Mib1, Mib2, Mical1, Micall1, Micos10, Micu1,
Micu2, Mid1, Mideas, Midn, Mief1, Mief2, Mien1, Mier1, Mier3, Mif4gd, Miga1, Mindy1, Mindy2, Mindy3, Mink1, Minpp1, Mis12, Mis18a, Mis18bp1, Misp3, Mitd1, Mix23, Mkks, Mkln1, Mknk2,
Mkrn1, Mks1, Mlec, Mlf2, Mlh1, Mlkl, Mllt10, Mllt11, Mllt3, Mllt6, Mlst8, Mlycd, Mmaa, Mmab, Mmadhc, Mme, Mmgt2, Mmp11, Mmp14, Mmp17, Mmp25, Mmp28, Mmp9, Mms19, Mms22l,
Mn1, Mnt, Moap1, Mob3c, Mob4, Mocos, Mocs2, Mocs3, Mogat1, Mogat2, Mogs, Mon2, Morc2a, Morc3, Morf4l1, Morf4l2, Morn2, Morn5, Mosmo, Mospd3, Mov10, Mpc1, Mpc2, Mpdu1, Mphosph10,
Mphosph6, Mphosph9, Mplkip, Mpnd, Mpo, Mpp1, Mprip, Mpst, Mpv17l, Mpz, Mpzl1, Mrgbp, Mri1, Mrm1, Mrm3, Mrnip, Mroh8, Mrpl1, Mrpl11, Mrpl12, Mrpl13, Mrpl14, Mrpl15, Mrpl16, Mrpl17,
Mrpl18, Mrpl19, Mrpl2, Mrpl20, Mrpl21, Mrpl24, Mrpl27, Mrpl28, Mrpl3, Mrpl30, Mrpl32, Mrpl33, Mrpl34, Mrpl37, Mrpl39, Mrpl40, Mrpl41, Mrpl43, Mrpl45, Mrpl46, Mrpl48, Mrpl49, Mrpl50, Mrpl51, Mrpl52,
Mrpl53, Mrpl54, Mrpl55, Mrpl57, Mrpl58, Mrpl9, Mrps10, Mrps11, Mrps12, Mrps14, Mrps15, Mrps17, Mrps18a, Mrps18b, Mrps18c, Mrps22, Mrps23, Mrps25, Mrps33, Mrps34, Mrps35, Mrps5, Mrps7, Mrps9, Mrtfa
